# positive regulation of regulatory T cell differentiation

Organism: Xenopus laevis
Source: Gene Ontology annotations
Aspect: biological process
Evidence codes: IEA electronic annotation; ISS sequence or structural similarity

Any process that activates or increases the frequency, rate or extent of differentiation of regulatory T cells.

Genes annotated directly (3):
- ambra1.S (autophagy/beclin-1 regulator 1 S homeolog): acts upstream of or within, IEA
- foxo3.L (forkhead box O3 L homeolog): acts upstream of or within, ISS
- sox12.S (SRY-box 12 S homeolog): acts upstream of or within, ISS

Further genes annotated to more specific terms (1):
- klhl25.L (kelch like family member 25 L homeolog)

Identifier: GO:0045591
Synonyms: positive regulation of regulatory T lymphocyte differentiation; positive regulation of regulatory T-cell differentiation; positive regulation of regulatory T-lymphocyte differentiation; positive regulation of suppressor T cell differentiation; positive regulation of suppressor T-cell differentiation; up regulation of regulatory T cell differentiation
Parent terms: is a positive regulation of T cell differentiation; is a regulation of regulatory T cell differentiation
Regulates: positively regulates regulatory T cell differentiation
Child terms with annotated genes: positive regulation of CD4-positive, CD25-positive, alpha-beta regulatory T cell differentiation (1)
